GO term: fibrillar collagen trimer
Species: Rattus norvegicus
Database: Gene Ontology annotations
Description: Any triple helical collagen trimer that forms fibrils.
Identifier: GO:0005583
Parent terms: is a collagen trimer; is a extracellular protein-containing complex; part of fibrillar collagen complex
Child terms with annotated genes: collagen type I trimer (2); collagen type II trimer (1); collagen type III trimer (1); collagen type V trimer (4); collagen type XI trimer (2); collagen type XXVII trimer (1)
Aspect: cellular component
Evidence codes: IEA electronic annotation; ISO sequence orthology

Genes annotated directly (5):
- Col24a1 (collagen type XXIV alpha 1 chain): part of, IEA
- Col5a2 (collagen type V alpha 2 chain): part of, IEA
- Lum (lumican): part of, IEA; ISO
- Col27a1 (collagen type XXVII alpha 1 chain): part of, ISO
- Col1a1 (collagen type I alpha 1 chain): part of, IEA

Further genes annotated to more specific terms (7):
Col11a1, Col1a2, Col2a1, Col3a1, Col5a1, Col5a3, Emid1
